# CSNK1G1 IDG kinase ARCHS4 coexpression

Organism: Homo sapiens
Source: Enrichr library ARCHS4 IDG Coexp
Set type: genes whose expression correlates most with the named gene across public RNA-seq samples
Resource: http://amp.pharm.mssm.edu/archs4

Genes (299):
AC131097.4, ITGB8, RP11-903H12.5, RP11-1223D19.2, SMG1P6, REP15, ADAM21, RP11-504P24.3, LIAT1, OTUD3, TMED7-TICAM2, TOR1AIP2, CLOCK, ZFPM2, CLSTN2, PDXDC2P, RP11-303G3.6, CCDC148, RP11-77K12.5, RNASE4, ANKRD20A17P, ZNF19, RP11-403P17.5, CTD-2547E10.6, PCNX1,
GLUD1P6, C9orf72, DCP1A, HIPK1, USP3, PFN1P3, WDCP, RND3, SPTLC1P1, SLC30A5, AC093724.2, PRIM2, HAPSTR1, ANKIB1, RP5-937E21.8, EPC1, MTMR3, TAOK1, RGPD5, UBR1, ATE1OSP, WDR89, MALL, FAM91A1, ZNF440,
ENPP7P4, PPP1R2, OR2A42, VPS13B, RPF2P1, HYCC1, RNF103, OR2C3, MGAM2, RP11-141C7.5, TMOD3, RP11-295P9.13, UBXN8, RP11-1223D19.1, ZNF514, DNM1P51, SUGT1, CEP152, RP11-343C2.9, RP11-78F17.3, CDC42BPA, ZNF519, ARIH1, ZNF442, FNDC3B,
DZANK1, CERS6, MKLN1, INO80D, RP11-350D17.3, EVI5, CREB1, H2AC10P, BIRC6, CEACAM20, EFCAB5, NBPF1, WFIKKN2, AC090958.5, SEC22A, CECR7, MGA, AC092835.2, NF1, RP11-574E24.3, NAA60, ADAM20, PDPR, HSPA4L, MDM4,
RRP8, RP11-23J9.7, CHFR, TMEM39A, FANCM, BMS1P2, CCDC150P1, MED13L, RP11-124L9.2, HERC4, CTTNBP2NL, UBE3A, CEP85L, GOLGA8M, CDRT15, RP11-508N22.9, DEFB109D, LCOR, SNX18P26, RP11-95J11.1, RP11-343C2.7, PDPK1, CEP164P1, LMOD1, ZNF841,
MSH3, ZSCAN12, BOLA3P4, FBXO48, STARD4, KIZ, CSNK1A1, RAB6C, PLET1, PARGP1, BP-2189O9.2, ZNF607, BMS1P7, CDK3, ASAH2B, C5orf34, RP11-369J21.13, BMS1P4, ZNF552, PCBP2, TSC22D2, PDE6C, PTCHD3P1, PDZK1P1, ACAP2,
CSPG4P13, ZNF416, DOCK7, DCLRE1C, MED13, SPTLC1, ATAD2B, TMEM232, TMEM263, RP11-141C7.2, RP11-495P10.10, MSL2, IFNWP19, ULK4P2, AC027682.1, SULT1A3, DUXAP9, MBD5, FAM13A, RP11-84A14.6, NFAT5, AL365273.1, ZRANB1, GPAA1P2, KMT2C,
GPAA1P1, ZBTB43, RP4-614O4.11, SRGAP2C, PKNOX1, ZNF518A, FBXO24, RP11-831F12.3, RP11-64D22.5, METTL15, ZNF90P2, RNF111, XPNPEP3, GS1-600G8.4, VPS11, INTU, ZCCHC7, ZNF705A, GNAI3, AGAP13P, INSR, ZFP92, MFN1, AC009120.3, CTD-2104P17.1,
SCAMP1, BTNL10P, AC098826.5, CCDC180, SEC16B, RP11-484L7.2, EDA2R, STRIP1, CLASP1, ZNF460, OR2A1, SMAD2, LRRC37A15P, RP11-403I13.4, CSPG4P10, RSF1, GS1-259H13.13, PRSS51, ZNF490, GOLGA2P8, SFT2D2, AC025263.3, SMG1, PCF11, PKD1L3,
ALMS1, PDPK2P, ASS1P12, DEFB109A, ZFP90, ZNF451, SERPINB7, CTB-51E13.1, TTC3, RP11-382B18.5, CD99P1, BMS1P1, ASCC3, PFN1P6, BPTF, RNF2P1, ZBTB37, MAP3K1, ASXL2, RGPD6, ULBP1, EIF4ENIF1, RP11-403I13.9, HMBOX1, XX-FW81066F1.2,
CASP8AP2, ANKRD50, RP11-274B21.1, CSPG4P5, AGO3, NFATC3, CCPG1, BMS1P3, PDXDC1, CHD1, NBPF5P, RP11-381O7.3, MIB1, POLR1HASP, DUXAP8, XX-CR54.1, RP11-252A24.2, ZNF623, LATS1, YLPM1, SBNO1, RP11-1221G12.2, LTN1, RP11-505K9.4, AC004381.8,
RP11-402L1.12, ZFAT, SMIM2, KIF27, TP53BP1, RALGAPB, PPP2R2D, YTHDF3, RP11-611L7.2, ZBTB45P1, RP11-407P15.1, CSPG4P11, AC005779.2, AF011889.5, RPL12P28, NANOS1, AKAP13, SCYL2, RP11-458D21.5, AC108938.5, LUZP1, RP11-123K3.4, TMEM209, FAM91A3P
